GO term: fasciculation of motor neuron axon
Species: Homo sapiens
Database: Gene Ontology annotations
Description: The collection of motor neuron axons into a bundle of rods, known as a fascicle.
Identifier: GO:0097156
Parent terms: is a axonal fasciculation
Aspect: biological process
Evidence codes: IEA electronic annotation; ISS sequence or structural similarity

Genes annotated directly (2):
- EPHA3 (EPH receptor A3): involved in, ISS
- EPHA4 (EPH receptor A4): involved in, ISS; IEA
